# Hereditary pancreatitis

Organism: Homo sapiens
Source: Enrichr library DisGeNET
Set type: genes associated with a disease
Resource: https://www.disgenet.org

Genes (69):
MAGEC1, DLC1, CTSB, PRSS2, STAT6, IRF1, CLDN1, PCAP, PINX1, SPHK2, TP53, CTRC, CCKBR, CRP, F13A1, PTGS2, MUC1, ERCC1, CALM3, NGFR, CDK2, PRSS3, GPI, CP, CALM1,
NAB2, CDKN2A, CFTR, HPCX, BRCA2, GPT, MT-CO2, SRD5A2, HP, BCL2, PGPEP1, GAST, CYP17A1, ELAC2, SGSM3, CYP1B1, LGR5, CDKN1B, RNASEL, REG3A, SPINK1, CD99, APOL3, AMACR, HPC3,
CRISPLD2, CALM2, MSR1, ABO, SYP, PRSS1, BGN, OR10A4, MLH1, CAMKMT, KLK3, CLDN7, CASR, ERBB2, CPA1, KRIT1, CDH1, S100A8, CBX4
